receptor-mediated endocytosis
Homo sapiens, Harmonizome dataset GO Biological Process Annotations 2015

An endocytosis process in which cell surface receptors ensure specificity of transport. A specific receptor on the cell surface binds tightly to the extracellular macromolecule (the ligand) that it recognizes; the plasma-membrane region containing the receptor-ligand complex then undergoes endocytosis, forming a transport vesicle containing the receptor-ligand complex and excluding most other plasma-membrane proteins. Receptor-mediated endocytosis generally occurs via clathrin-coated pits and vesicles. (Gene Ontology, GO_0006898)

Link: http://amigo.geneontology.org/amigo/term/GO:0006898
Set type: biological process

Genes (183):
ACHE, ACKR2, ACKR3, ACKR4, ADM, ADRB2, ADRB3, ALB, AMBP, AMN, AP1S1, AP2A1, AP2A2, AP2B1, AP2M1, AP2S1, APOA1, APOB, APOBR, APOE, APOL1, ARHGAP27, ARRB1, ARRB2, ASGR1,
ASGR2, CALCR, CALCRL, CALR, CANX, CAP1, CAV1, CAV2, CAV3, CD163, CD163L1, CD36, CD5, CD5L, CD6, CETP, CFI, CLEC9A, CLN3, CLTA, CLTB, CLTC, CLTCL1, CNTN2, COL1A1,
COL1A2, COL3A1, COL4A1, COL4A2, COLEC11, COLEC12, CTTN, CUBN, CXCL16, CXCL8, CXCR1, CXCR2, DAB2, DBNL, DMBT1, DNM1, DNM2, DRD2, DRD3, ENDOU, ENPP1, ENPP2, ENPP3, EPS15, EZR,
FCHO1, FCHO2, FNBP1L, FOLR1, FTH1, FTL, GAK, GRB2, GRIA1, GRK2, GRK3, GRK4, HBB, HHIPL1, HIP1R, HP, HPR, HPX, HSP90AA1, HSP90B1, HSPH1, HTR1B, HTR2B, HYOU1, IGF2R,
ILDR1, LDLR, LDLRAD3, LDLRAP1, LGALS3BP, LILRB1, LMBRD1, LOXL2, LOXL3, LOXL4, LRP1, LRP12, LRP1B, LRP2, LRP3, LRP6, LRP8, LRPAP1, M6PR, MAPK1, MAPK3, MARCO, MASP1, MICALL1, MLC1,
MRC1, MSR1, NEDD4, NLGN3, OLR1, PACSIN2, PDLIM7, PGBD1, PI4KB, PICALM, PIKFYVE, PIP5K1C, PLD2, PPT1, PRG4, PRSS12, RAB31, RAB5A, RABEPK, RAMP1, RAMP2, RAMP3, REPS1, SAA1, SBSPON,
SCARA3, SCARA5, SCARB1, SCARF1, SCARF2, SCGB3A2, SCYL2, SFTPD, SNCA, SNX1, SNX17, SNX9, SORL1, SPARC, SSC4D, SSC5D, STAB1, STAB2, SUSD2, TFR2, TFRC, TGFBR2, TINAG, TINAGL1, TMPRSS13,
TMPRSS15, TMPRSS2, TMPRSS3, TMPRSS4, TMPRSS5, ULK1, VLDLR, VTN
